# superior olivary complex, left

Organism: Homo sapiens
Source: Harmonizome dataset Allen Brain Atlas Adult Human Brain Tissue Gene Expression Profiles
Set type: tissue
Association: gene-tissue associations by differential expression of gene across tissues
Measurement: gene expression by microarray

High expression (1452):
GAS2, PTGDR2, FHL5, OR8B8, ETS1, SIX1, PMAIP1, OLFML2A, ABHD3, LPGAT1, PLEKHH2, HIGD1B, RERGL, PLAT, SLC6A5, PLCL1, CHI3L1, SLC2A1, MXRA5, TPM2, LOC729305, MYH11, RGS5, ITIH5, MYLK2,
DOCK6, ASPN, LGI2, QTRT2, SLC6A12, FOXC1, DESI1, COXFA4L2, ENG, ACTA2, MUSTN1, IGFBP7, CLEC14A, LINC00472, FN1, VWF, HTRA1, PLEKHG2, OR4N2, ATF4, SPINK8, PARM1, TIE1, GGT5, CA5A,
ADGRF5, TBX2, RPP25, OR1D5, A2M, NOTCH3, MYL2, SLC6A13, GATA2, P2RY14, MITF, SH3BP4, ADGRF5P2, CD248, FSTL1, ADCY4, HRC, ITIH3, DLC1, SLC38A2, MYCT1, PRELID3B, CCR3, CNTNAP2, CARMN,
CFHR3, CYYR1, SOD3, RELT, LAMC3, CCND1, COBLL1, ITGB5, HEG1, NT5DC1, TMEM204, GHRL, FLT1, ACSL5, NEAT1, ADGRE2, PLEKHG1, SPSB1, QDPR, ACAN, HIC1, RRBP1, ERG, NDUFB9, RAB3IL1,
TRPV5, TAGLN, CALD1, GIMAP7, RRAS, CRIPTO, KCNS3, DNA2, ECHDC1, GPER1, CBX2, USP31, EDN3, ACVRL1, HRCT1, AHCYL2, OR4N3P, CPLX1, SLC7A8, CFH, PRELP, DIP2B, C1QTNF7, LIPE, CLDN5,
SGMS1, DIPK2B, CASP10, GUCD1, PTPRD, CEP97, ITPRID1, FGD4, HSD17B7P2, SEMA4D, STX4, PXDNL, INHBB, LOC90246, CD109, CYTH1, PRR20A, PGGHG, PTPRB, PODXL, GALNT15, TKT, SGPL1, MBOAT1, ROBO4,
PDGFRB, HCAR1, BCOR, MIR3667HG, LANCL1, ACTG2, TRAPPC10, GALNT6, NDE1, DNM2, CAV1, TM4SF1, SEMA5A, SLC35E3, IGF2R, CSAG1, ADGRL4, SPOCK3, GPBP1L1, LOC441454, KRT222, ZNF407-AS1, SLC7A5, DNER, ABHD5,
MYL12A, GIMAP5, ITPR3, MGME1, SLC1A7, LAMP5, FOXF2, CD34, FIBIN, TMEM215, STMN4, SNX27, LAMB2, ANKS1A, PACS2, SLCO3A1, EMCN, SRARP, ITGA1, MIR17HG, ABCB1, NET1, SLC12A7, KBTBD2, TGM2,
IQGAP1, ARHGAP17, PLIN3, CDH19, PXDC1, MTMR2, CKMT2, MDM2, NOSTRIN, MYOF, PLPP1, ELF1, GK5, EMILIN2, PXK, SLC11A2, FBXO32, IFNAR2, PRX, PIGN, MYL9, SLC38A5, TMEM63A, PKD2, PROM1,
GLDN, GNG11, TEK, PPP1R12B, ATP10B, EDIL3, MICALL1, ABCG2, CDC42BPA, AIFM1, POLR3D, DCN, TCN2, FRYL, ELOVL7, KCNQ1OT1, LZTS2, SLC12A2, COL1A2, EPAS1, OMD, SEMA3G, ZNF366, RABEP1, DYNC1I2P1,
MAP3K20, SMOC2, KICS2, FRK, CA2, EMB, HSPA12B, CD59, ST6GALNAC1, PLA2G7, FAM149B1, MAB21L2, ST8SIA1, SPTLC2, MYO9B, CHD6, SELENOP, COX5B, PFDN2, NCBP3, GPR85, TM4SF18, FLNA, CCNB3, ANO1,
TRMT13, CRIPTO3, LIPC, EDNRA, GIMAP8, TMEM139, SRC, ARL6IP5, VLDLR, KRTAP10-5, TOR4A, LINC00997, ADIPOR2, SLC5A4, AMD1, SPP1, APLP1, MPC1, ATP10A, WSB1, ONECUT1, RALB, ERBB3, KRTAP20-1, IFNGR1,
PLOD3, CYSLTR2, BEST1, STAU1, BCAR3, STK3, TF, UBE4A, VSTM4, CCDC126, OSTCP2, TCP11L2, MLKL, SNX29, CDK2AP1, CRIP1, ZNF488, GCA, TMC7, FUT8, HSPE1, PTPDC1, CCRL2, SWAP70, ACER2,
ESYT2, MYH7B, CENPK, IDE, MFSD2A, INTS7, SLC16A4, ADAMTS4, PSMC2, BACE2, PREX1, RPS6KA2, CXCL12, SETD7, HBEGF, APBB2, SYNJ2, CA14, CEP135, TNS2, MYLK, NME8, JPT2, DIRAS1, PECAM1,
GIMAP1, HHATL, ADM, MARVELD2, BORCS5, SOX10, HDHD2, GLRA1, ADGRA2, RHOBTB2, LZIC, MYO1E, CERS2, BGN, CAVIN2, ICAM2, AGPAT4, RHBDL2, IL32, RNF13, SCML1, TM6SF1, ACSBG1, BLID, BACE1,
CCDC25, TMEM165, HHEX, CA5B, ARMH4, SLF2, PIP4K2A, ACER3, TMEM14C, NPC1, MVB12B, ILK, HSD17B12, LIMCH1, TDRD10, SORT1, TAL1, COX7B, STAMBP, SELENOS, EPHX1, ITPKB, AOC3, COL9A3, ELOVL6,
ITM2A, RNH1, ERICH2, URB1, ITGB1, INTS13, OSMR, ST3GAL5, PPARGC1A, PNPT1, DPYS, GPAT3, CYP51A1, NEK3, FAR1, SACM1L, SAMD8, ANXA2R, RHOJ, ENPP6, ESRRA, SLCO2B1, AZGP1, ECSCR, PPTC7,
INA, RAB7B, ADH1C, DHCR24, LANCL3, PIGT, DPEP2, ERAP2, RNF144B, KCMF1, HERC2P2, FOXL1, PIGM, DMRT2, HSPB6, THBS2, CEP170, JAM3, CDK18, EML2, PEX5L, KCNH8, PDE8A, CARD6, HPS5,
COL14A1, CLEC1A, TRPM6, WASF2, SNX1, TRIM16L, GIMAP6, EPB41L1, C1orf174, ST3GAL4, PRKY, DOCK9, P2RY2, FMOD, RFC1, CLN8, VAMP1, FRMD5, TFEB, LMO2, KIAA1755, TBC1D12, LRRC32, ID1, GAPDH,
EFHD1, SPRING1, SLC5A11, CHURC1, CLDN11, LIMS2, TJAP1, SMAD9, CDS1, UQCRBP1, SLC19A1, KCNJ2, UPB1, HOMEZ, DMBT1, PSMA4, DNAJC1, ANXA5, FLI1, PSEN1, FNTB, MBNL2, SCRN3, LBH, PCDH12,
USH1C, LARP4, RNF125, KLK6, PAQR4, SECISBP2L, RAP1A, CARNS1, MAP4K5, STRN, EFCAB14, GJB1, WNK1, LILRB3, GANC, AAMDC, CRYAB, CNDP1, DHCR7, SLC7A1, CMYA5, EIF4E2, ESAM, TMEM98, TNNT1,
KLHL32, FA2H, C18orf54, EQTN, CPEB2, TBC1D4, ITGA2, MKLN1, ABTB2, ABHD17B, C1GALT1, KANK3, SLC61A1, SLC38A1, POC1B, FGR, CLEC3B, CATSPERT, EIF5A2, STXBP3, CCDC50, MAN2A1, SILC1, MEGF10, CBFB,
STX16, DNAJB6, FAM184B, BCL6B, IL10RB, KIF5B, TCF12, DYNC1I2, OXGR1, SLC31A2, MOCS1, SYPL1, COL9A2, WDFY3-AS2, SLC22A15, SLC31A1, PLN, SLC44A1, CDC14B, TRIM63, PADI2, GHITM, JAG1, LOC100289058, LIMD1,
FOXA2, RBPJ, HMSD, LOC645195, TNFRSF12A, PFDN1, UACA, CCDC152, HLA-C, IDH3G, TFPI, SH3TC2, CSDE1, F11R, CRYBA2, SMIM7, QKI, SGK2, RASGRP3, SLC27A6, TLN1, HOXD1, ACTL6A, TSEN15, OR6C76,
CLEC2B, NDRG1, TXNIP, TRMU, RHBDF1, PLPP2, SYNM, CNTN2, ESRRB, ODAPH, NIBAN1, ADSS2, ANGEL1, SPATA13, GJC2, SCD, HEMK2, AQP6, NDUFA6, NXPE3, C7, SLC6A6, SYNGR2, APIP, PLS3,
PABPC4L, CPQ, GFM1, UQCRQ, RFX5, CNTNAP4, RFLNA, UBAP1, TMC6, SLC39A7, LDHB, ERMP1, SQLE, CBR1, NIPAL4, HYAL2, VEGFA, POM121C, PLAAT3, SHROOM4, GBP4, MRPL47, ADSS1, EHF, TGFBR2,
SNAP23, MID1IP1, TRAM2-AS1, LPP, EIF3J, EMP2, SPECC1, WWP2, AIF1L, CCNE2, HAUS6, SLC20A2, KANK4, MIS12, RABEP2, SCLY, SGK1, OR6C65, CDA, TMEM184C, ADAM19, P2RX7, HYAL1, C1QTNF1, MAG,
PCSK6, COX4I2, FGFR2, DORIP1, KCNJ10, ADGRE5, CDKN1C, SLAIN1, NEFH, CMTM5, SEPSECS, SHQ1, SCD5, CARF, PLD1, GLIPR1L2, LRRCC1, PRRG1, FIRRE, COLGALT2, RWDD1, MTRR, NKX2-2, CHADL, NSUN4,
ELOVL5, UGT8, PHYHIPL, ARCN1, SLC20A1, ZKSCAN1, TBC1D8B, FMO5, SERTAD2, UVRAG, SIKE1, FOXL2, CPOX, COL4A3, NDUFV2, ZNF385A, ARRDC2, ACSL1, GPR4, NCKAP5, TNIP1, CERK, APOLD1, CLDND1, CHST3,
SEMA6A, FXR1, CNP, THAP9, UBR2, CASP4, SLC5A6, PIN4P1, RFFL, AMPD3, TTLL7, SWSAP1, ST13P1, TARP, ENDOD1, LMNA, MOSPD2, INSIG1, SIRT2, TMEM125, FRAT2, FAM124A, IFITM1, SCN4B, GNAI3,
TTC4, LLGL1, GTF2IRD1, CREB5, USP32, KATNAL2, LAMA3, TCEANC2, KIF13B, DNAJC3, AFF1, ATP11A, FTSJ3, CLIC2, CTNNA1, FAXDC2, ZNF664, SLC32A1, ANKRD13A, RETSAT, TFPI2, KLHL7, TMEM14B, CPXM2, GLTP,
SLC38A3, CD93, DCAF17, HTRA3, ACBD5, USP40, PPFIBP2, SLC17A5, TCF15, RAMP3, ECE1, TESK2, ARL4C, UBE2D3, MAGT1, TUT7, AK2, ABL1, DENND5A, RBPMS, WDPCP, ZNF705A, IGF1R, SEPTIN10, SPCS2,
ITGAV, PLEKHG4, NES, TIMMDC1, CCDC102A, ATP5PO, C12orf76, LITAF, TBC1D2, VSIG10, COL4A5, TCHP, SEMA3B, REEP3, EN1, SHE, SLC9B1, ASAH2, ADRB2, MS4A15, FTH1P20, MOSPD1, COX14, CTTNBP2, RDX,
ZNF271P, RECQL5, R3HCC1, CAT, DOHH, MYH9, LIAS, NINJ2, NRBP2, CNN2, NOTCH1, PLP1, IL4R, PACC1, COL18A1, SLC34A1, EHD4, ARV1, MRPL48, INPPL1, IP6K3, ASPRV1, WIPF1, MEIS2, ADA,
EOGT, SLC19A3, CS, TNS1, DBNDD2, SLC13A3, CD22, EDN1, NBR1, DDX43, HACL2, FKBP15, STX2, ZBTB1, ERLN, DST, DHODH, ALAD, RGCC, RAB33A, SPAG9, RASSF2, ZFYVE19, RTF2, ZZEF1,
ARHGAP23, ITGB8, SIX4, TMEM38B, COL4A4, CTSV, FRMD4B, PHLPP1, CEACAM1, S1PR5, SHC4, SPNS3, SLC38A12, MKRN3, CEP104, MTMR6, HLA-B, ARHGEF15, VAMP3, ZDHHC9, LMTK1, ELAPOR2, GNAI1, RNF213, ADAMTS1,
GIMAP4, ACYP2, CADM4, F10, TMEM140, FKBP9, ACAD11, PTMA, LIPA, CARD14, PTH1R, LRRC1, BAMBI, SLC25A13, PHLDB1, MYO1D, ATP6AP2, WWC2, UFL1, SYT15, KDSR, PARP12, SLC35A4, GAB1, IVNS1ABP,
LSS, HARS1, RCAN2, FBLIM1, MYO6, TSC22D4, TMEM88, IL3RA, ATP1A2, ENPP2, OR6C74, GOLGA1, UQCRB, FXYD4, PPP1R3B, TALDO1, CFI, MGST3, EPS8, PDZD8, ABCA2, AGO3, FAM168A, SCARB2, RAPGEF5,
OCIAD1, GPRC5B, EMP3, KLHL4, CDC5L, IFITM2, SEC22B, PDCD6IP, ELOVL1, SOCS4, OOEP, GNL2, MTMR10, SLC35A5, ITGA8, TTTY13, CEP350, RAB5B, ARFGEF2, NMNAT1, PRKCSH, PEDS1, IRAK4, EMP1, SRGN,
CALCOCO2, SLC4A11, PIK3C2B, PRMT3, TSPAN8, RYBP, NOS3, MTUS1, LOC440181, ACAA1, ENTPD5, ANLN, GOLIM4, ABHD12, MAP7, CAPN3, TP53AIP1, CFL2, FEZ1, PDGFA, CPPED1, ZNF35, PBLD, TNFAIP3, OTUD7B,
TMBIM1, KCNE4, HSPA2, TLE4, SEC14L4, FOLH1, C9orf85, PPP2R3A, CDK5RAP2, PARP1, THSD4, LOC392196, MALL, IRAK3, RBM20, NGFR, GATA3, CEP44, PBX3, SLC35B2, DICER1, PPIC, DOCK10, TMEM87A, FAM111A,
DOCK1, C1orf54, LOC100131170, CENPN, MOG, ERLIN2, AGA, RASSF8, ERICH4, SPRR1B, ACTMAP, ERMN, TNFRSF10A, VEGFC, CPM, CMC4, YBX3, C1GALT1C1, PRXL2C, RHOBTB1, DAPK2, CTNS, DYNLL2, ZBTB37, MLPH,
FAM107B, ZNF684, RBMS3, SCARF1, SGCD, LRRC58, TMEM144, NFASC, CAVIN1, SLC16A1, SGK3, DSE, POMGNT1, LDLRAD4, PALM2AKAP2, RBP7, SCCPDH, RAD51B, SH3YL1, SPART-AS1, TSBP1, GNPTG, ACVR1, TRIM56, PARP4,
SSR3, CLEC2L, PDE1C, ENPP4, TK2, ERP29, EFNA1, ZFYVE16, KCNA1, HSD17B7, RBPJP6, PTPRH, GON7, BTBD8, DOCK5, XPNPEP3, NPHP3, CCDC88A, RIMKLA, MBD2, PCLAF, IL6ST, EMC2, SLC46A3, ITCH,
GAD1, HLA-E, LOC100132831, CDC42SE1, NARS1, AGPAT4-IT1, HHIP, BTBD16, COPA, GOLGA7, VDAC2, UBE2G1, CSAG4, PLXNB1, ATP5ME, RNF130, CDYL, SOX2-OT, MTFR1, TP53INP2, CTPS1, WDFY2, PRR5L, PPP1R14A, HLA-H,
LCNL1, LINC00174, OMG, C4orf33, PIPOX, C21orf91, UGT2B10, ANXA4, OSBPL1A, EMC10, UBXN4, ZNF24, LEMD2, IFI27, RAMP2, CHKA, BMP6, HOXD3, SLC35D2, HMGB3P6, CAVIN3, CMTM8, FYCO1, RHBDD1, MAP7D2,
LAP3, SCRT1, LINC02914, FBXO7, XAF1, OAS2, CENPQ, POPDC1, GPR37, ALG8, ELMO1, DPYSL5, ATPAF1, TIPARP, TMEM168, PAPSS2, TM2D1, PIGW, SLC25A29, LAMP1, CCNI2, RAB9BP1, EVI2A, FAM20C, GEMIN8,
SNAPC3, APOL3, TRIM59, UBE2E1, NKX6-2, CSPG4, F13A1, FERMT1, DDO, AP1S2, MINDY3, VEZF1, FMO4, CCDC17, ECM2, UBL3, ENTPD1, HSPB7, MAP9, PALS1, CYP27A1, CLIP4, CASP5, LOC100129434, SAMHD1,
GATAD1, DNAJC21, C11orf96, NADSYN1, SERINC5, THSD7A, MYADML2, PCYT1B, CDH26, CBX3, UBE2A, NAA25, C2CD2, MAP3K7, PLAU, TNFRSF21, HBA1, GAB3, SLC7A14, TP53TG5, CRTAC1, HPSE, CTTNBP2NL, RANBP6, MOB3B,
MMS22L, CTNNA3, TAX1BP1, KLRB1, STT3A, MGST2, RHNO1, TMTC4, MRC2, MYOT, KDR, LTBR, ATP1B1, HSPE1P7, STK39, PICALM, SAR1B, TBX3, FBXO38, GBP2, SFXN1, VWA2, GART, SALL1, LCA5,
LTN1, REST, C19orf18, LOC728533, HSD17B4, NDUFS1, FGD5, ZCCHC24, LRRC49, SLC24A1, NOTCH4, CAV2, SLC39A8, SENP5, PLEKHH1, FBXO28, CHST6, HIP1, BCAT1, TDH, SNX16, LGI3, PAQR6, MOBP, CRTC3,
COX6C, TMA16, SLC25A51, USP6NL, ANAPC5, HCN2, GJA4, HESX1, SETD9, DMAC2L, PRUNE2, TPP1, FANCI, SIAH3, EIF2D, PITPNA, LDB3, DENND11, FNTA, NDUFV3, ADGRD1, RHOG, ZNF565, MGAT5, ATP5PD,
TAB3, PRKCQ-AS1, LRRC52, PHLDA3, TBC1D15, EPCIP-AS1, BPNT2, MRRF, SEC24C, MATN3, SLFN5, BBX, TICAM2, PLGRKT, GLIPR2, NDST1, FAM238B, RAB5A, HCN4, MYBL1, WASHC4, HTATIP2, PLOD1, LPAR6, HAPLN1,
IFI16, COL6A2, PARD6G, MRPL35, EIF2AK1, MS4A6A, PKM, YES1, SEMG1, ANO6, ST6GAL1, PMP22, FOLH1B, CD320, METTL21C, USP53, NXPH1, LAMP2, DAZAP2, TSPAN15, HAGLR, RALA, COX6A1, ZBTB3, DPYD,
PKP4, PALD1, SMOC1, RNASE1, DDR1, CFAP144P1, LRRN1, PLEKHF1, MTMR4, EPB41L2, TEX46, DENND2D, GTF3C3, CCIN, AIM2, GPR108, GTPBP8, ONECUT2, SFT2D1, TRIM38, POLR3G, GNG7, AFG3L2, STC2, DLX3,
PLEKHG3, SLC7A2, PDP2, PRDM5, CLIC4, ATL3, ZNF503, RTKN, SNX29P2, CMC2, DUSP16, HOXB2, UBE4B, ITGA6, FUNDC1, LSR, CCNY, IGFL2, PICSAR, ST6GALNAC3, MRPS18B, DNAJC15, ZEB2, SERPINH1, TCIRG1,
ADAM10, CHP2, ACYP1, SNX18, HBP1, FAM234A, TMEM59, AASS, ATOH8, PGPEP1, ZSCAN20, USP38, SMAD6, SEM1, SDE2, HCG22, NCAPD2, SLX4IP, MFAP3L, MINDY1, LOC646890, SPG11, CLMN, HADHA, TWF1,
ARHGAP21, GPD1, OCLN, GXYLT2, COA5, THAP10, GTF2A2, WWC3, KCTD3, CALCRL, KLF3, TMEM45B, LOC283701, VMA22, TMTC2, CXorf38, SNX9, IL13RA1, MATN1-AS1, ATG3, SEC14L5, ATP5MC3, TMEM132C, CGNL1, MRPL51,
IGSF11, C10orf90

Low expression (172):
SOX15, MGAT4A, BID, MATCAP2, ZNF667, XKR4, PHOSPHO2, FAM182B, LRRC74BNL, GDF10, MAPK13, FAM153A, ANKRD19P, MAPK1, MCTP1, MZF1, ADAM20, CNKSR2, EML6, DMRTC1, PRR19, RNF112, HES5, PYCR3, SMYD3,
PKIA, EPHA7, LKAAEAR1, MORN1, FAM117B, ZCCHC18, RASA4CP, HTR5A, WDR25, PBX4, ZNF542P, SHISA5, TCTN1, ZSCAN1, VEZT, DENND6B, FAM153B, SRSF12, KCND2, POU2F2, SLC7A4, ZNF14, TCEAL5, PPP1R16A, CNTN1,
SCMH1, LIN7A, CFAP299, CELF3, NAT14, PNMA8A, ZNF200, FZD3, CDK14, RPUSD1, TRIM11, SRM, CCDC34, LPCAT1, GNB2, WDR17, IFT140, MIR7-3HG, UBE2B, P2RX5, PTGR1, MTERF2, SHANK2, RGMB, H4C3,
NTRK3, PRMT5, FBXW9, DTX1, FSD1L, ZNF432, ZNF214, AMZ2P1, PHLPP2, LOC100132147, BFSP1, CACNB2, NSD3, DISP2, PPAT, FBXO16, TOP6BL, GABRB1, L1CAM, NEBL-AS1, LRRN3, RUSF1, GSPT2, ZNF382, JPH4,
CHST5, RRAS2, UBE2I, SMARCA1, SMKR1, TMEM132E, RNF150, GRIK2, B3GALNT1, CRY2, CPT1C, TUSC3, JAZF1, NDST2, BUB1B, RSPH9, CGREF1, TCP10L3, SLC25A22, SLC25A23, EFCAB7, LOC729222, USP44, FBXO6, ZGLP1,
PUM1, GABRA4, COL21A1, PIP5K1P1, MAL2, NEURL1, NANOS1, MYEF2, H4C4, CCNF, TMEM106C, GPRIN1, PPP4R4, ARMCX1, LOC100131826, WIPI2, GRM6, CATSPERZ, CPSF4, SNUPN, DRAP1, C22orf23, MED6, CDK5R1, METTL26,
PSD3, CORO1A, ADD2, FZR1, ACTA1, SAXO4, CBS, FHL1, STX1A, RWDD2A, B3GNT4, FMN2, KIAA0319, PLCH1, CELF4, LINC00900, IMMP2L, PNCK, CFAP92, SLC26A8, LCLAT1, MESP1
